iModulon: PaaX iModulon
Species: Escherichia coli K-12 MG1655
Database: iModulonDB, dataset precise1k
Regulator: Crp and IHF and PaaX and SlyA
Function: Phenylacetic acid transport and catabolism
Category: Uncharacterized
Overlap with the known regulon: precision 78%, recall 64%
Method: independent component analysis of an RNA expression compendium
Expression variance explained: 0.11%

Member genes:
- paaZ (b1387): oxepin-CoA hydrolase/3-oxo-5,6-dehydrosuberyl-CoA semialdehyde dehydrogenase [Energy production and conversion]
- paaA (b1388): phenylacetyl-CoA 1,2-epoxidase, monooxygenase subunit [Function unknown]
- paaB (b1389): phenylacetyl-CoA 1,2-epoxidase subunit B [Secondary metabolites biosynthesis, transport, and catabolism]
- paaC (b1390): phenylacetyl-CoA 1,2-epoxidase, structural subunit [Function unknown]
- paaD (b1391): phenylacetate degradation protein [Replication, recombination and repair]
- paaE (b1392): phenylacetyl-CoA 1,2-epoxidase, reductase subunit [Energy production and conversion]
- paaF (b1393): putative 2,3-dehydroadipyl-CoA hydratase [Lipid transport and metabolism]
- paaG (b1394): putative ring 1,2-epoxyphenylacetyl-CoA isomerase (oxepin-CoA forming) [Lipid transport and metabolism]
- metE (b3829): cobalamin-independent homocysteine transmethylase [Amino acid transport and metabolism]
